fluid transport
Macaca mulatta, Gene Ontology annotations

The directed movement of substances that are in liquid form in normal living conditions into, out of or within a cell, or between cells, by means of some agent such as a transporter or pore.

Identifier: GO:0042044
Parent terms: is a transport
Child terms with annotated genes: water transport (21); epithelial fluid transport (6)
Aspect: biological process
Evidence codes: IEA electronic annotation

Genes annotated directly (1):
- SLC4A11 (solute carrier family 4 member 11): involved in, IEA

Further genes annotated to more specific terms (24):
- AHCYL1 (adenosylhomocysteinase like 1)
- AQP1 (aquaporin 1)
- AQP10 (aquaporin 10)
- AQP11 (aquaporin 11)
- AQP12 (aquaporin 12)
- AQP2 (aquaporin 2)
- AQP3 (aquaporin 3)
- AQP4 (aquaporin 4)
- AQP5 (aquaporin 5)
- AQP6 (aquaporin 6)
- AQP7 (aquaporin 7)
- AQP8 (aquaporin 8)
- AQP9 (aquaporin 9)
- AVPR2 (arginine vasopressin receptor 2)
- CFTR (CF transmembrane conductance regulator)
- CLDN18 (claudin 18)
- HAS2 (hyaluronan synthase 2)
- HYAL2 (hyaluronidase 2)
- ITPR1 (inositol 1,4,5-trisphosphate receptor type 1)
- MINDY4 (MINDY lysine 48 deubiquitinase 4)
- MIP (major intrinsic protein of lens fiber)
- PKP1 (plakophilin 1)
- SLC5A1 (solute carrier family 5 member 1)
- UPK3A (uroplakin 3A)
